# IRF8 (interferon regulatory factor 8)

Organism: Homo sapiens
Source: RegNetwork

Targets (18):
IL10, CFLAR, CYBB, NF1, NCF2, IRF1, TLR4, TLR3, CD68, ZBTB17, SPI1, IL1B, SMURF2, GAS2, IRF2, IL12A, COPS2, TRAF6
